Decreased muscle mass
Homo sapiens, Enrichr library DisGeNET

Set type: genes associated with a disease
Resource: https://www.disgenet.org

Genes (47):
- FUZ (fuzzy planar cell polarity protein)
- PWAR1 (Prader Willi/Angelman region RNA 1)
- FUCA1 (alpha-L-fucosidase 1)
- GFPT1 (glutamine--fructose-6-phosphate transaminase 1)
- TGFB3 (transforming growth factor beta 3)
- PIEZO2 (piezo type mechanosensitive ion channel component 2)
- LETM1 (leucine zipper and EF-hand containing transmembrane protein 1)
- NDN (necdin, MAGE family member)
- SIGMAR1 (sigma receptor chaperone 1)
- CHRNE (cholinergic receptor nicotinic epsilon subunit)
- TRIM2 (tripartite motif containing 2)
- PANK2 (pantothenate kinase 2)
- SPG11 (SPG11 vesicle trafficking associated, spatacsin)
- CPLX1 (complexin 1)
- FGFRL1 (fibroblast growth factor receptor like 1)
- SNRPN (small nuclear ribonucleoprotein polypeptide N)
- VANGL1 (VANGL planar cell polarity protein 1)
- AKT1 (AKT serine/threonine kinase 1)
- ATP6V0A2 (ATPase H+ transporting V0 subunit a2)
- AP4E1 (adaptor related protein complex 4 subunit epsilon 1)
- HERC2 (HECT and RLD domain containing E3 ubiquitin protein ligase 2)
- ATP6V1E1 (ATPase H+ transporting V1 subunit E1)
- FBN1 (fibrillin 1)
- PWRN1 (Prader-Willi region non-protein coding RNA 1)
- ALS2 (alsin Rho guanine nucleotide exchange factor ALS2)
- NPAP1 (nuclear pore associated protein 1)
- SNORD116-1 (small nucleolar RNA, C/D box 116-1)
- MKRN3 (makorin ring finger protein 3)
- ECEL1 (endothelin converting enzyme like 1)
- G6PC1 (glucose-6-phosphatase catalytic subunit 1)
- SNHG14 (small nucleolar RNA host gene 14)
- CTBP1 (C-terminal binding protein 1)
- GYG1 (glycogenin 1)
- HSD17B4 (hydroxysteroid 17-beta dehydrogenase 4)
- PTEN (phosphatase and tensin homolog)
- ATP6V1A (ATPase H+ transporting V1 subunit A)
- TBC1D20 (TBC1 domain family member 20)
- LAS1L (LAS1 like ribosome biogenesis factor)
- MAGEL2 (MAGE family member L2)
- COLQ (collagen like tail subunit of asymmetric acetylcholinesterase)
- SPARC (secreted protein acidic and cysteine rich)
- ASAH1 (N-acylsphingosine amidohydrolase 1)
- SNORD115-1 (small nucleolar RNA, C/D box 115-1)
- SMS (spermine synthase)
- MKRN3-AS1 (MKRN3 antisense RNA 1)
- NSD2 (nuclear receptor binding SET domain protein 2)
- FUS (FUS DNA/RNA binding protein)
